# Marinesco-Sjogren syndrome

Organism: Rattus norvegicus
Source: Rat Genome Database disease ontology annotations
Evidence codes: ISO sequence orthology

A syndrome characterized by congenital cataracts, cerebellar ataxia, progressive muscle weakness due to myopathy, and delayed psychomotor development.

Genes annotated directly (2):
- Eif2a (eukaryotic translation initiation factor 2A): ISO from ClinVar PMID:25741868
- Sil1 (SIL1 nucleotide exchange factor): ISO from ClinVar PMID:16199547

Identifier: DOID:0080195
Synonyms: Garland-Moorhouse syndrome; hereditary oligophrenic cerebello-lental degeneration; Marinesco-Garland syndrome; Marinesco Sjogren Garland syndrome; Marinesco-Sjogren-like syndrome (MSLS); Marinesco Sjogren syndrome hypergonadotrophic hypogonadism
Parent terms: is a autosomal recessive cerebellar ataxia; is a muscular disease; is a intellectual disability; is a syndrome; is a cataract
